Kinase: OBSCN (obscurin, cytoskeletal calmodulin and titin-interacting RhoGEF)
Species: Homo sapiens
Database: KEA3, STRING library
Content: functional partners from STRING

Associated proteins (1158):
A1BG-AS1, AACS, ABHD4, ABL1, ABL2, ABLIM1, ACCS, ACCSL, ACOXL, ACTA1, ACTA2, ACTB, ACTBL2, ACTC1, ACTG1, ACTG2, ACTL10, ACTL6A, ACTL6B, ACTL7A, ACTL7B, ACTL8, ACTL9, ACTN1, ACTN2,
ACTN3, ACTN4, ACTR10, ACTR1A, ACTR1B, ACTR2, ACTR3, ACTR3B, ACTR3C, ACTR8, ACTRT1, ACTRT2, ACTRT3, ACVR1B, ADAMTS13, ADAP1, ADGRV1, ADHFE1, ADSS1, AGL, AHNAK, AIF1, AIF1L, AKT1, ALDH1L2,
ALPK2, ALPK3, ALS2, ALS2CL, AMER1, AMPH, ANK1, ANK2, ANK3, ANKHD1, ANKRD1, ANKRD17, ANKRD2, ANKRD23, ANKRD26, ANKRD49, AP1G1, API5, APLP1, APLP2, APP, APPL1, AREL1, ARF1, ARF3,
ARF4, ARF5, ARF6, ARFGAP3, ARHGEF1, ARHGEF10, ARHGEF11, ARHGEF17, ARHGEF2, ARHGEF28, ARHGEF3, ARHGEF33, ARHGEF39, ARHGEF4, ARID4B, ARL1, ARL10, ARL11, ARL13B, ARL14, ARL15, ARL16, ARL17A, ARL17B, ARL3,
ARL4A, ARL4C, ARL4D, ARL5A, ARL5B, ARL5C, ARL6, ARL8A, ARL8B, ARL9, ARMC8, ARMCX3, ARRDC1, ARRDC2, ARRDC3, ARRDC4, ARRDC5, ASB10, ASB18, ASB2, ASPH, ASPM, ASPN, ATM, ATN1,
ATP12A, ATP13A1, ATP1A1, ATP1A2, ATP1A3, ATP1A4, ATP2A1, ATP2A2, ATP2A3, ATP2C1, ATP2C2, ATP4A, ATP6V0A2, ATR, ATRNL1, B3GNT9, BAALC, BAG3, BBIP1, BBOX1, BBS1, BBS2, BBS4, BBS5, BBS7,
BBS9, BEGAIN, BIN1, BLTP1, BRCA1, BSN, BTAF1, BTBD1, BTBD17, BTBD18, BTBD2, BTBD3, BTBD6, CABP1, CABP2, CABP4, CABP5, CABP7, CACNA1C, CACNA1S, CACNB1, CACNB2, CADPS, CADPS2, CALB1,
CALB2, CALM1, CALM2, CALM3, CALML3, CALML4, CALML5, CALML6, CALN1, CALR3, CAMKK1, CAMKK2, CAPN15, CAPN3, CAPN9, CAPZB, CASQ1, CASQ2, CAT, CAV3, CAVIN4, CCDC120, CCDC140, CCDC3, CCDC73,
CCIN, CCT6B, CD109, CD22, CDC25A, CDC25B, CDC25C, CDC42, CDC7, CDK18, CEND1, CEP170B, CETN1, CETN2, CETN3, CFL1, CFL2, CFLAR, CFP, CHD1L, CHKB, CHP1, CHP2, CHRNA1, CIB1,
CIB2, CIB3, CIB4, CKM, CKMT1A, CKMT1B, CKMT2, CLDND1, CLHC1, CLIP4, CLMN, CLTC, CLTCL1, CLTRN, CLXN, CMYA5, CNN1, CNN2, CNN3, CNOT6, COBL, COBLL1, COL12A1, COL14A1, COL6A2,
COPS5, CORO1C, CORO6, COX15, COX7A1, CPAMD8, CPLANE2, CPNE5, CRIP1, CRIP2, CRIP3, CRYAB, CRYBG2, CSE1L, CSMD2, CSMD3, CSNK1D, CSRP1, CSRP2, CSRP3, CTBP1, CTBP2, CTCF, CTDNEP1, CTDP1,
CTDSP1, CTDSP2, CTDSPL, CTDSPL2, CUL3, CUL7, DAG1, DCHS2, DCP1B, DCTN4, DDX10, DENND3, DES, DHRS7C, DIRAS1, DIRAS2, DIRAS3, DLG1, DLG4, DLGAP1, DLGAP2, DMC1, DMD, DMPK, DNAAF5,
DNAH10, DNAH11, DNAH14, DNAH17, DNAH3, DNAH5, DNAI3, DNAJB5, DNAJC27, DNM2, DNMBP, DOCK3, DRC8, DRP2, DSP, DST, DSTN, DTNA, DTNBP1, DUSP13B, DUSP16, DUSP8, DYNC1H1, DYNC2H1, DYNLT1,
DYNLT3, DYSF, DYTN, ECT2L, EEF1A1, EEF1A2, EEF1E1, EEF1G, EFCAB11, EFCAB13, EFCAB3, EFCAB6, EFCAB7, EFCAB8, EFCAB9, EGFLAM, EHBP1, EHBP1L1, EMC3, ENC1, ENO3, EPHB6, EPPK1, EPS15, EPS15L1,
ERAS, ERCC6, EVPL, EVPLL, EXOC2, EYS, FABP3, FAT2, FBN3, FBXO16, FBXO24, FBXO32, FBXW10, FBXW10B, FBXW2, FBXW7, FBXW8, FBXW9, FCGBP, FER1L5, FER1L6, FERMT2, FHL1, FHL2, FIGN,
FLNA, FLNB, FLNC, FMR1NB, FN1, FNDC5, FRAS1, FSD2, FSIP2, FXYD6, GAK, GAN, GAPDH, GAPDHS, GART, GAS2, GAS2L1, GAS2L2, GAS2L3, GATD3, GEM, GLUL, GNAS, GOLGA8J, GPD2,
GPN2, GRID1, GRID2, GRIK5, GRIN1, GRM5, GSPT1, GSPT2, GSTT2B, GUCA1A, GUCA1B, GUCA1C, H3-4, HAP1, HAX1, HBS1L, HEATR4, HEATR6, HEATR9, HELLS, HEPHL1, HIF3A, HMCN1, HMCN2, HMGCR,
HNRNPL, HORMAD1, HORMAD2, HPCA, HPCAL1, HPCAL4, HPGD, HPGDS, HRAS, HRC, HRNR, HSD11B1L, HSF1, HSF2, HSF4, HSFX1, HSFX2, HSP90AA1, HSPB6, HSPG2, HTATSF1, HTT, HYCC1, IGFN1, IGSF22,
IGSF3, ILK, IMMP1L, IMPA2, INSRR, INTS4, IQCB1, IQSEC1, ITPR1, ITPR3, ITSN1, IVNS1ABP, JCAD, JPH1, JPH2, JUP, KALRN, KBTBD12, KBTBD2, KBTBD3, KBTBD4, KBTBD8, KCNAB2, KCNC1, KCNC3,
KCNIP1, KCNIP2, KCNIP3, KCNIP4, KCNJ2, KCNK7, KCNQ1, KCTD21, KCTD5, KCTD6, KEAP1, KIAA0319L, KIF18A, KIF1B, KIF26A, KIF27, KLHL1, KLHL10, KLHL12, KLHL13, KLHL14, KLHL15, KLHL17, KLHL18, KLHL2,
KLHL20, KLHL21, KLHL22, KLHL23, KLHL24, KLHL25, KLHL26, KLHL27, KLHL28, KLHL29, KLHL3, KLHL30, KLHL31, KLHL34, KLHL35, KLHL36, KLHL38, KLHL4, KLHL40, KLHL41, KLHL42, KLHL5, KLHL6, KLHL7, KLHL8,
KLHL9, KMT2C, KMT2D, KRAS, KY, LAMA2, LAMA5, LASP1, LCP1, LDB3, LGSN, LIMA1, LIMD2, LIMK1, LIMS1, LMNA, LMNTD2, LMOD2, LMOD3, LPAR4, LRGUK, LRP1B, LRP2, LRRC26, LRRC37A,
LRRC37A3, LRRK1, LRRK2, LRTM3, LSP1, LUZP2, LYPD4, MACF1, MAD1L1, MAG, MAGEE2, MAGI3, MAP2K1, MAP2K2, MAP2K5, MAPK1, MAPK11, MAPK12, MAPK13, MAPK14, MAPK15, MAPK3, MAPK4, MAPK6, MAPK7,
MARCHF10, MARS1, MB, MCF2, MEF2A, MEF2B, MEF2C, MEF2D, MEI1, MEX3D, MIB1, MIB2, MICAL1, MICAL2, MICAL3, MICALL1, MICALL2, MIDEAS, MIR1-1HG, MKI67, MKLN1, MMS19, MPHOSPH9, MRAS, MROH6,
MRPL28, MRPL35, MUC16, MUC17, MUS81, MUTYH, MYBPC1, MYBPC2, MYBPC3, MYC, MYCN, MYH1, MYH10, MYH11, MYH13, MYH14, MYH15, MYH2, MYH3, MYH4, MYH6, MYH7, MYH7B, MYH8, MYH9,
MYL1, MYL10, MYL11, MYL12A, MYL12B, MYL2, MYL3, MYL4, MYL5, MYL6, MYL6B, MYL7, MYL9, MYLK, MYLK2, MYLK4, MYO10, MYO15A, MYO16, MYO18A, MYO18B, MYO19, MYO1A, MYO1B, MYO1C,
MYO1D, MYO1E, MYO1F, MYO1G, MYO1H, MYO3A, MYO3B, MYO5A, MYO5B, MYO5C, MYO6, MYO7A, MYO7B, MYO9A, MYO9B, MYOD1, MYOF, MYOG, MYOM1, MYOM2, MYOM3, MYOT, MYOZ1, MYOZ2, MYPN,
NAP1L1, NAP1L2, NAP1L3, NAP1L4, NAP1L5, NAP1L6P, NAPSA, NBR1, NCALD, NCAPD3, NCAPG2, NCS1, NDUFA9, NDUFV2, NEB, NEBL, NEDD8, NEURL2, NEXN, NGEF, NKAIN2, NKD2, NMRK2, NOTCH1, NOTCH2,
NPPA, NRAP, NRAS, NRDE2, NSD2, NSF, NUAK1, NUAK2, NUB1, NUP155, NWD1, OBSCN-AS1, OBSL1, OCM, OCM2, OR11G2, OR4S2, OR52B4, OSBP, OSBP2, OSBPL11, OSBPL3, OSBPL6, OSBPL7, OTOF,
OTOGL, P2RY8, PACS1, PACS2, PAIP2, PALLD, PAM, PAN3, PARVA, PASK, PCDHA2, PCDHB15, PCDHB16, PCLO, PCNX1, PDHB, PDK4, PDLIM1, PDLIM3, PDLIM5, PDP1, PDP2, PDS5A, PDS5B, PDZD2,
PEG10, PEX7, PGAM2, PGK1, PGK2, PHGDH, PHYHD1, PIK3CA, PIKFYVE, PILRB, PKP2, PLAGL1, PLAGL2, PLD1, PLD2, PLEC, PLEK, PLEKHG5, PLEKHG7, PLEKHH3, PLN, PLS1, PLS3, PML, PNMA8B,
POLL, POLR2D, POPDC2, POTEB2, POTEC, POTED, POTEE, POTEF, POTEG, POTEH, POTEI, POTEJ, POTEM, POU6F2, PPDPF, PPEF1, PPEF2, PPL, PPP1CA, PPP1CB, PPP1CC, PPP1R12B, PPP1R27, PPP1R3B, PPP2CA,
PPP2CB, PPP2R5A, PPP3CA, PPP3CB, PPP3CC, PPP3R1, PPP3R2, PPP4C, PPP5C, PPP5D1P, PPP6C, PRAMEF2, PRDX1, PRDX2, PRDX3, PRDX4, PRELP, PRKAG2, PRKN, PRR25, PRSS48, PRSS54, PRSS55, PRUNE2, PSD4,
PSMC3IP, PSMD1, PSMD3, PSME4, PTEN, PTH, PTK7, PTPN14, PTPRQ, PVALB, PXN, PYGM, RAB11A, RAB11B, RAB12, RAB14, RAB25, RAB2A, RAB2B, RAB39A, RAB39B, RAB3IP, RAB42, RAB4A, RAB4B,
RAB8A, RABL2A, RABL2B, RAC1, RAC2, RAC3, RAD1, RAD17, RAD50, RAD51C, RAD54B, RAD54L, RADIL, RALA, RALB, RAP1A, RAP1B, RAP1GDS1, RAP2A, RAP2B, RAP2C, RASD1, RASD2, RASGRF2, RASGRP2,
RASIP1, RASL10A, RASL10B, RASL11A, RASL11B, RASL12, RBM17, RBM20, RBM38, RCC1, RCVRN, RELCH, REM1, REM2, RERG, RERGL, REXO1, RHBDL2, RHBDL3, RHEB, RHEBL1, RHOA, RHOB, RHOBTB1, RHOBTB2,
RHOBTB3, RHOC, RHOD, RHOF, RHOG, RHOH, RHOJ, RHOQ, RHOT1, RHOT2, RHOU, RHOV, RIMS3, RIPK4, RIT1, RIT2, RNASEL, RND1, RND2, RND3, RNF103, RNF168, RNF17, RNF212, RNF213,
RNFT2, ROGDI, RP9, RPL3L, RPTOR, RRAD, RRAS, RRAS2, RRP12, RSPH14, RSPH3, RTN2, RUFY3, RYR1, RYR2, RYR3, SACK1H, SACS, SCGN, SCN5A, SERAC1, SF3B6, SFN, SGCA, SGCB,
SGCD, SGCE, SGCG, SGSM2, SH3RF3, SHANK1, SHANK2, SHROOM1, SIGLEC1, SLC16A8, SLC19A2, SLC2A10, SLC2A12, SLC2A13, SLC2A6, SLC2A8, SLC33A2, SLC36A2, SLC36A3, SLC36A4, SLC38A10, SLC50A1, SLC6A6, SLC8A1, SLURP1,
SMARCA1, SMARCA2, SMARCA4, SMARCA5, SMARCD3, SMPX, SMTN, SMTNL1, SMTNL2, SMYD1, SND1, SNED1, SNTA1, SORBS1, SORBS2, SPATA21, SPATA46, SPECC1, SPECC1L, SPEG, SPINT1, SPO11, SPOP, SPOPL, SPTB,
SPTBN1, SPTBN2, SPTBN4, SPTBN5, SQSTM1, SRC, SRCAP, SREBF1, SREBF2, SRF, SRL, SRMS, SS18L2, SSPN, STAB2, STX10, STX6, STX8, SUGP2, SVIL, SYK, SYN1, SYN2, SYN3, SYNC,
SYNE1, SYNE2, SYNM, SYNPO2, SYNPO2L, SYNRG, TANGO2, TANGO6, TBC1D22A, TBCD, TBCE, TCAP, TDRD1, TDRD15, TDRD5, TDRD6, TDRD7, TECTA, TELO2, TESC, TEX56P, THSD1, TIMM50, TJP1, TLCD4,
TMEM134, TMEM150A, TMEM38A, TMOD1, TMOD2, TMOD3, TMOD4, TNNC1, TNNC2, TNNI1, TNNI2, TNNI3, TNNT1, TNNT2, TNNT3, TOGARAM1, TOGARAM2, TOP1MT, TOP3B, TP53, TPM1, TPM2, TPM3, TPM4, TRAF7,
TRAK1, TRAK2, TRAPPC11, TRDN, TRIM11, TRIM16L, TRIM17, TRIM23, TRIM3, TRIM32, TRIM50, TRIM54, TRIM55, TRIM56, TRIM63, TRIM72, TRIM73, TRIM74, TRIO, TRIP13, TRPM4, TRRAP, TTC17, TTC8, TTK,
TTN, TXNIP, UBE2A, UBLCP1, UNC45A, UNC45B, UNC79, USH2A, USP32, USP54, UTRN, VAMP1, VAMP2, VAMP3, VAMP4, VAMP5, VAMP8, VARS1, VCL, VIM, VMA12, VPS13A, VPS41, VSNL1, VWA7,
VWA8, VWCE, WDR1, WDR86, WFDC3, WT1, XIRP1, XIRP2, YWHAB, YWHAE, YWHAG, YWHAH, YWHAQ, YWHAZ, ZAN, ZAP70, ZBTB18, ZBTB44, ZBTB47, ZC2HC1A, ZFAT, ZFHX3, ZGRF1, ZNF208, ZNF236,
ZNF28, ZNF568, ZNF675, ZNF717, ZNF783, ZXDA, ZXDB, ZXDC
